Organism: Gallus gallus
Source: Gene Ontology annotations
Aspect: cellular component
Evidence codes: IBA biological aspect of ancestor; IEA electronic annotation

Genes annotated directly (3):
- JAM2 (junctional adhesion molecule 2): part of, IBA; IEA
- JAM3 (junctional adhesion molecule 3): part of, IBA; IEA
- CD28 (CD28 molecule): part of, IEA

Further genes annotated to more specific terms (29):
- TNR (tenascin R)
- ITGA2B (integrin subunit alpha 2b)
- EMILIN3 (elastin microfibril interfacer 3)
- MMRN1 (multimerin 1)
- ITGB5 (integrin subunit beta 5)
- ITGA2 (integrin subunit alpha 2)
- ITGA7 (integrin subunit alpha 7)
- TNN (tenascin N)
- ITGA6 (integrin subunit alpha 6)
- ITGA11 (integrin subunit alpha 11)
- ITGB8 (integrin subunit beta 8)
- ITGA1 (integrin subunit alpha 1)
- LGALS2 (galectin 2)
- ITGB3 (integrin subunit beta 3)
- ITGAD (integrin, alpha D)
- ITGA3 (integrin subunit alpha 3)
- A0A8V0ZI40
- ITGB2 (integrin subunit beta 2)
- ITGBL1 (integrin subunit beta like 1)
- ITGB4 (integrin subunit beta 4)
- ITGA4 (integrin subunit alpha 4)
- ITGA8 (integrin subunit alpha 8)
- LOC107049666 (integrin beta-7-like)
- ITGAV (integrin subunit alpha V)
- ITGB6 (integrin subunit beta 6)
- EMILIN2 (elastin microfibril interfacer 2)
- ITGA9 (integrin subunit alpha 9)
- TNC (tenascin C)
- ITGB1 (integrin subunit beta 1)

GO term: protein complex involved in cell adhesion
Any protein complex that is capable of carrying out some part of the process of cell adhesion to the cell matrix or to another cell.
Identifier: GO:0098636
Parent terms: is a protein-containing complex
Child terms with annotated genes: integrin complex (22); protein complex involved in cell-cell adhesion (1); protein complex involved in cell-matrix adhesion (6)
